Organism: Homo sapiens
Source: Human Phenotype Ontology gene annotations

Genes with this phenotype in their diseases (38):
- ATPAF2 (ATP synthase mitochondrial F1 complex assembly factor 2): mitochondrial complex V (ATP synthase) deficiency, nuclear type 1 (OMIM:604273, 1/1)
- BCS1L (BCS1 ubiquinol-cytochrome c reductase complex chaperone): mitochondrial complex III deficiency nuclear type 1 (OMIM:124000, 1/2)
- CA5A (carbonic anhydrase 5A): hyperammonemic encephalopathy due to carbonic anhydrase VA deficiency (OMIM:615751, 4/4)
- FBXL4 (F-box and leucine rich repeat protein 4): mitochondrial DNA depletion syndrome 13 (OMIM:615471, 5/5)
- GATM (glycine amidinotransferase): Fanconi renotubular syndrome 1 (OMIM:134600)
- IARS2 (isoleucyl-tRNA synthetase 2, mitochondrial): Leigh syndrome (ORPHA:506, very frequent)
- LDHD (lactate dehydrogenase D): Lactic Aciduria due to D-Lactic Acid (OMIM:245450)
- LIPT1 (lipoyltransferase 1): lipoyl transferase 1 deficiency (OMIM:616299, 1/1)
- LYRM4 (LYR motif containing 4): combined oxidative phosphorylation deficiency 19 (OMIM:615595, 2/2)
- MPV17 (mitochondrial inner membrane protein MPV17): mitochondrial DNA depletion syndrome 6 (hepatocerebral type) (OMIM:256810, 1/1)
- MT-ATP6 (mitochondrially encoded ATP synthase 6): Mitochondrial DNA-associated Leigh syndrome (ORPHA:255210, frequent)
- MT-ND1 (mitochondrially encoded NADH dehydrogenase 1): Mitochondrial DNA-associated Leigh syndrome (ORPHA:255210, frequent)
- MT-ND2 (mitochondrially encoded NADH dehydrogenase 2): Mitochondrial DNA-associated Leigh syndrome (ORPHA:255210, frequent)
- MT-ND3 (mitochondrially encoded NADH dehydrogenase 3): Mitochondrial DNA-associated Leigh syndrome (ORPHA:255210, frequent)
- MT-ND4 (mitochondrially encoded NADH dehydrogenase 4): Mitochondrial DNA-associated Leigh syndrome (ORPHA:255210, frequent)
- MT-ND5 (mitochondrially encoded NADH dehydrogenase 5): Mitochondrial DNA-associated Leigh syndrome (ORPHA:255210, frequent)
- MT-ND6 (mitochondrially encoded NADH dehydrogenase 6): Mitochondrial DNA-associated Leigh syndrome (ORPHA:255210, frequent)
- MT-TK (mitochondrially encoded tRNA lysine): Mitochondrial DNA-associated Leigh syndrome (ORPHA:255210, frequent)
- MT-TL1 (mitochondrially encoded tRNA leucine 1 (UUA/G)): Mitochondrial DNA-associated Leigh syndrome (ORPHA:255210, frequent)
- MT-TV (mitochondrially encoded tRNA valine): Mitochondrial DNA-associated Leigh syndrome (ORPHA:255210, frequent)
- MT-TW (mitochondrially encoded tRNA tryptophan): Mitochondrial DNA-associated Leigh syndrome (ORPHA:255210, frequent)
- NDUFA9 (NADH:ubiquinone oxidoreductase subunit A9): mitochondrial complex I deficiency, nuclear type 26 (OMIM:618247, 1/1)
- NDUFB10 (NADH:ubiquinone oxidoreductase subunit B10): mitochondrial complex 1 deficiency, nuclear type 35 (OMIM:619003, 1/1)
- NDUFS4 (NADH:ubiquinone oxidoreductase subunit S4): mitochondrial complex I deficiency, nuclear type 1 (OMIM:252010, 1/2)
- NFS1 (NFS1 cysteine desulfurase): combined oxidative phosphorylation deficiency 52 (OMIM:619386, 2/3)
- NFU1 (NFU1 iron-sulfur cluster scaffold): multiple mitochondrial dysfunctions syndrome 1 (OMIM:605711, 1/1); Multiple mitochondrial dysfunctions syndrome type 1 (ORPHA:401869, occasional)
- PCK1 (phosphoenolpyruvate carboxykinase 1): Phosphoenolpyruvate carboxykinase deficiency (ORPHA:2880, frequent)
- PCK2 (phosphoenolpyruvate carboxykinase 2, mitochondrial): Phosphoenolpyruvate carboxykinase deficiency (ORPHA:2880, frequent)
- PDP1 (pyruvate dehydrogenase phosphatase catalytic subunit 1): Pyruvate dehydrogenase phosphatase deficiency (ORPHA:79246, frequent)
- PET117 (PET117 cytochrome c oxidase chaperone): mitochondrial complex IV deficiency, nuclear type 19 (OMIM:619063)
- SCO2 (synthesis of cytochrome C oxidase 2): cardioencephalomyopathy, fatal infantile, due to cytochrome c oxidase deficiency 1 (OMIM:604377, 1/1)
- SDHD (succinate dehydrogenase complex subunit D): Mitochondrial Complex II Deficiency Nuclear Type 3 (OMIM:619167, 1/1)
- SLC25A21 (solute carrier family 25 member 21): mitochondrial DNA depletion syndrome 18 (OMIM:618811, 1/1)
- SUCLG1 (succinate-CoA ligase GDP/ADP-forming subunit alpha): mitochondrial DNA depletion syndrome 9 (OMIM:245400, 3/3)
- TAMM41 (TAM41 mitochondrial translocator assembly and maintenance homolog): combined oxidative phosphorylation deficiency 56 (OMIM:620139, 1/2)
- TEFM (transcription elongation factor, mitochondrial): combined oxidative phosphorylation deficiency 58 (OMIM:620451, 1/1)
- TMEM126B (transmembrane protein 126B): mitochondrial complex I deficiency, nuclear type 29 (OMIM:618250, 1/3)
- TRMU (tRNA mitochondrial 2-thiouridylase): acute infantile liver failure due to synthesis defect of mtDNA-encoded proteins (OMIM:613070, 13/13)

Phenotype: Lacticaciduria
An increased concentration of lactic acid in the urine.
Identifier: HP:0003648
Synonyms: High urine lactic acid levels; Increased urine lactate
Parent terms: is a Aciduria
